# short premaxilla

Organism: Mus musculus
Source: Mouse Genome Informatics, Mammalian Phenotype annotations of single-gene genotypes

length reduction or truncation of the anterior and interior portion of the maxilla

Genes whose perturbation gives this phenotype (16):
- Tcof1 (treacle ribosome biogenesis factor 1): Tcof1<tm1Mjd>/Tcof1<+> PMID:16938878
- Phex (phosphate regulating endopeptidase homolog, X-linked): Phex<Hyp>/Y PMID:1962291; Phex<Hyp>/Phex<Hyp> PMID:1962291
- Wdr19 (WD repeat domain 19): Wdr19<twto>/Wdr19<twto> PMID:22228095
- Gy (gyro deletion region): Gy/Y PMID:1962291
- Prickle1 (prickle planar cell polarity protein 1): Prickle1<tm1.2Asw>/Prickle1<tm1.2Asw> PMID:25190059
- Schip1 (schwannomin interacting protein 1): Schip1<Gt(ROSA)77Sor>/Schip1<Gt(ROSA)77Sor> PMID:17143286
- Arid5b (AT-rich interaction domain 5B): Arid5b<Gt(ROSA)75Sor>/Arid5b<Gt(ROSA)75Sor> PMID:17143286
- Crebbp (CREB binding protein): Crebbp<Gt(U-San)112Imeg>/Crebbp<+> PMID:9949198
- Brd4 (bromodomain containing 4): Brd4<Gt(pGT1.8TM)ST132Nimr>/Brd4<+> PMID:11997514
- Zeb1 (zinc finger E-box binding homeobox 1): Zeb1<tm2Yhi>/Zeb1<tm2Yhi> PMID:9389660
- Br (brachyrrhine): Br/Br<+> PMID:8379293
- Hras (Hras proto-oncogene, GTPase): Hras<tm2Xbr>/Hras<tm2Xbr> PMID:18483625
- Fgf9 (fibroblast growth factor 9): Fgf9<Eks>/Fgf9<Eks> PMID:12140681
- Ptcra (pre T cell antigen receptor alpha): pta/pta PMID:15548583
- Dlx5 (distal-less homeobox 5): Dlx5<tm1Jlr>/Dlx5<tm1Jlr> PMID:10433912
- Tiparp (TCDD-inducible poly(ADP-ribose) polymerase): Tiparp<Gt(ROSA)79Sor>/Tiparp<Gt(ROSA)79Sor> PMID:17143286

Identifier: MP:0000091
Synonyms: short incisive bone; truncated premaxilla
Parent terms: is a small premaxilla; is a short facial bone
